anaerobic growth: decreased (part 1 of 2)
Saccharomyces cerevisiae S288C, Saccharomyces Genome Database phenotype annotations

Growth in the absence of oxygen.

Genes whose perturbation gives this phenotype (361):
- AAC1: null, systematic mutation set, anoxia, poor growth as indicated by measurements of colony size PMID:23467670
- AAG1: null, systematic mutation set, anoxia, poor growth as indicated by measurements of colony size PMID:23467670
- ACO1: null, systematic mutation set, anaerobic growth on media supplemented with either ergosterol or cholesterol is reduced PMID:16251356
- ADH1: null, systematic mutation set, anaerobic growth on media supplemented with either ergosterol or cholesterol is reduced PMID:16251356; null, systematic mutation set, anoxia, poor growth as indicated by measurements of colony size PMID:23467670
- ADK2: null, systematic mutation set, anoxia, poor growth as indicated by measurements of colony size PMID:23467670
- AFI1: null, systematic mutation set, anoxia, poor growth as indicated by measurements of colony size PMID:23467670
- AIM17: null, systematic mutation set, anoxia, poor growth as indicated by measurements of colony size PMID:23467670
- AIM18: null, systematic mutation set, anoxia, poor growth as indicated by measurements of colony size PMID:23467670
- AIM23: null, systematic mutation set, anoxia, poor growth as indicated by measurements of colony size PMID:23467670
- AIM24: null, systematic mutation set, anoxia, poor growth as indicated by measurements of colony size PMID:23467670
- AIM46: null, systematic mutation set, anoxia, poor growth as indicated by measurements of colony size PMID:23467670
- ALE1: null, homozygous diploid, anoxia, growth of the null mutant is dsignificantly hampered in an anoxic environment (oxygen concentration, PMID:38602252
- ALK1: null, systematic mutation set, anoxia, poor growth as indicated by measurements of colony size PMID:23467670
- ALT1: null, systematic mutation set, anoxia, poor growth as indicated by measurements of colony size PMID:23467670
- APA1: null, systematic mutation set, anoxia, poor growth as indicated by measurements of colony size PMID:23467670
- APS2: null, systematic mutation set, anoxia, poor growth as indicated by measurements of colony size PMID:23467670
- APS3: null, systematic mutation set, anoxia, poor growth as indicated by measurements of colony size PMID:23467670
- ARO2: null, systematic mutation set, anaerobic growth on media supplemented with either ergosterol or cholesterol is reduced PMID:16251356
- ARO7: null, systematic mutation set, anaerobic growth on media supplemented with either ergosterol or cholesterol is reduced PMID:16251356
- ASF2: null, systematic mutation set, anoxia, poor growth as indicated by measurements of colony size PMID:23467670
- ATG21: null, systematic mutation set, anoxia, poor growth as indicated by measurements of colony size PMID:23467670
- ATG39: null, systematic mutation set, anoxia, poor growth as indicated by measurements of colony size PMID:23467670
- ATP1: null, systematic mutation set, anaerobic growth on media supplemented with either ergosterol or cholesterol is reduced PMID:16251356
- ATP11: null, systematic mutation set, anaerobic growth on media supplemented with either ergosterol or cholesterol is reduced PMID:16251356
- ATP12: null, systematic mutation set, anaerobic growth on media supplemented with either ergosterol or cholesterol is reduced PMID:16251356
- ATP2 (F1F0 ATP synthase subunit beta): null, systematic mutation set, anaerobic growth on media supplemented with either ergosterol or cholesterol is reduced PMID:16251356
- ATP3: null, systematic mutation set, anaerobic growth on media supplemented with either ergosterol or cholesterol is reduced PMID:16251356
- ATX1: null, systematic mutation set, anoxia, poor growth as indicated by measurements of colony size PMID:23467670
- AVT1: null, systematic mutation set, anoxia, poor growth as indicated by measurements of colony size PMID:23467670
- AZF1: null, systematic mutation set, anoxia, poor growth as indicated by measurements of colony size PMID:23467670
- BIO3: null, systematic mutation set, anoxia, poor growth as indicated by measurements of colony size PMID:23467670
- BUD3: null, systematic mutation set, anoxia, poor growth as indicated by measurements of colony size PMID:23467670
- BUR2: null, systematic mutation set, anaerobic growth on media supplemented with either ergosterol or cholesterol is reduced PMID:16251356
- CAF120: null, systematic mutation set, anoxia, poor growth as indicated by measurements of colony size PMID:23467670
- CAT5: null, systematic mutation set, anaerobic growth on media supplemented with either ergosterol or cholesterol is reduced PMID:16251356
- CDC26: null, systematic mutation set, anoxia, poor growth as indicated by measurements of colony size PMID:23467670
- CIN4: null, systematic mutation set, anoxia, poor growth as indicated by measurements of colony size PMID:23467670
- CLA4: null, systematic mutation set, anoxia, poor growth as indicated by measurements of colony size PMID:23467670
- CNM67 (Cnm67p): null, systematic mutation set, anoxia, poor growth as indicated by measurements of colony size PMID:23467670
- COG1: null, systematic mutation set, anoxia, poor growth as indicated by measurements of colony size PMID:23467670
- COS10: null, systematic mutation set, anoxia, poor growth as indicated by measurements of colony size PMID:23467670
- COX5A: null, systematic mutation set, anoxia, poor growth as indicated by measurements of colony size PMID:23467670
- COX7: null, systematic mutation set, anoxia, poor growth as indicated by measurements of colony size PMID:23467670
- CPA1: null, systematic mutation set, anoxia, poor growth as indicated by measurements of colony size PMID:23467670
- CSM2: null, systematic mutation set, anoxia, poor growth as indicated by measurements of colony size PMID:23467670
- CSR1: null, systematic mutation set, anoxia, poor growth as indicated by measurements of colony size PMID:23467670
- CSR2: null, systematic mutation set, anoxia, poor growth as indicated by measurements of colony size PMID:23467670
- CST9: null, systematic mutation set, anoxia, poor growth as indicated by measurements of colony size PMID:23467670
- CTF18: null, systematic mutation set, anoxia, poor growth as indicated by measurements of colony size PMID:23467670
- CTK1: null, systematic mutation set, anaerobic growth on media supplemented with either ergosterol or cholesterol is reduced PMID:16251356
- CTK3: null, systematic mutation set, anaerobic growth on media supplemented with either ergosterol or cholesterol is reduced PMID:16251356
- CTS1: null, systematic mutation set, anoxia, poor growth as indicated by measurements of colony size PMID:23467670
- CUE2: null, systematic mutation set, anoxia, poor growth as indicated by measurements of colony size PMID:23467670
- CUL3: null, systematic mutation set, anoxia, poor growth as indicated by measurements of colony size PMID:23467670
- CYC2: null, systematic mutation set, anoxia, poor growth as indicated by measurements of colony size PMID:23467670
- CYC7: null, systematic mutation set, anoxia, poor growth as indicated by measurements of colony size PMID:23467670
- CYK3: null, systematic mutation set, anoxia, poor growth as indicated by measurements of colony size PMID:23467670
- DAK1: null, systematic mutation set, anoxia, poor growth as indicated by measurements of colony size PMID:23467670
- DAL4: null, systematic mutation set, anoxia, poor growth as indicated by measurements of colony size PMID:23467670
- DAP2: null, systematic mutation set, anoxia, poor growth as indicated by measurements of colony size PMID:23467670
- DBR1 (RNA lariat debranching enzyme): null, systematic mutation set, anoxia, poor growth as indicated by measurements of colony size PMID:23467670
- DGA1: null, systematic mutation set, anoxia, poor growth as indicated by measurements of colony size PMID:23467670
- DIA2: null, systematic mutation set, anoxia, poor growth as indicated by measurements of colony size PMID:23467670
- DID2: null, systematic mutation set, anoxia, poor growth as indicated by measurements of colony size PMID:23467670
- DMC1: null, systematic mutation set, anoxia, poor growth as indicated by measurements of colony size PMID:23467670
- DMO1: null, systematic mutation set, anaerobic growth on media supplemented with either ergosterol or cholesterol is reduced PMID:16251356
- DOG2: null, systematic mutation set, anoxia, poor growth as indicated by measurements of colony size PMID:23467670
- DON1 (Don1p): null, systematic mutation set, anoxia, poor growth as indicated by measurements of colony size PMID:23467670
- DPB4: null, systematic mutation set, anoxia, poor growth as indicated by measurements of colony size PMID:23467670
- DRS2: null, systematic mutation set, anaerobic growth on media supplemented with either ergosterol or cholesterol is reduced PMID:16251356
- DUN1 (serine/threonine protein kinase DUN1): null, systematic mutation set, anoxia, poor growth as indicated by measurements of colony size PMID:23467670
- DUR12: null, systematic mutation set, anoxia, poor growth as indicated by measurements of colony size PMID:23467670
- DYN2: null, systematic mutation set, anoxia, poor growth as indicated by measurements of colony size PMID:23467670
- EAP1: null, systematic mutation set, anoxia, poor growth as indicated by measurements of colony size PMID:23467670
- ECM2: null, systematic mutation set, anoxia, poor growth as indicated by measurements of colony size PMID:23467670
- ECM31: null, systematic mutation set, anoxia, poor growth as indicated by measurements of colony size PMID:23467670
- EEB1 (medium-chain fatty acid ethyl ester synthase/esterase): null, systematic mutation set, anoxia, poor growth as indicated by measurements of colony size PMID:23467670
- EFT2: null, systematic mutation set, anoxia, poor growth as indicated by measurements of colony size PMID:23467670
- ELP6: null, systematic mutation set, anoxia, poor growth as indicated by measurements of colony size PMID:23467670
- EMC1: null, systematic mutation set, anoxia, poor growth as indicated by measurements of colony size PMID:23467670
- EMC6: null, systematic mutation set, anoxia, poor growth as indicated by measurements of colony size PMID:23467670
- EMP46 (Emp46p): null, systematic mutation set, anoxia, poor growth as indicated by measurements of colony size PMID:23467670
- EPT1: null, systematic mutation set, anoxia, poor growth as indicated by measurements of colony size PMID:23467670
- ERG24: null, systematic mutation set, anoxia, poor growth as indicated by measurements of colony size PMID:23467670
- ERV29: null, systematic mutation set, anoxia, poor growth as indicated by measurements of colony size PMID:23467670
- FAA4: null, systematic mutation set, anoxia, poor growth as indicated by measurements of colony size PMID:23467670
- FAB1: null, systematic mutation set, anoxia, poor growth as indicated by measurements of colony size PMID:23467670
- FAR3: null, systematic mutation set, anoxia, poor growth as indicated by measurements of colony size PMID:23467670
- FAR7: null, systematic mutation set, anoxia, poor growth as indicated by measurements of colony size PMID:23467670
- FAR8: null, systematic mutation set, anoxia, poor growth as indicated by measurements of colony size PMID:23467670
- FCY21: null, systematic mutation set, anoxia, poor growth as indicated by measurements of colony size PMID:23467670
- FIT2: null, systematic mutation set, anoxia, poor growth as indicated by measurements of colony size PMID:23467670
- FKH2: null, systematic mutation set, anoxia, poor growth as indicated by measurements of colony size PMID:23467670
- FMP30: null, systematic mutation set, anoxia, poor growth as indicated by measurements of colony size PMID:23467670
- FRM2: null, systematic mutation set, anoxia, poor growth as indicated by measurements of colony size PMID:23467670
- FSF1: null, systematic mutation set, anoxia, poor growth as indicated by measurements of colony size PMID:23467670
- FUI1: null, systematic mutation set, anoxia, poor growth as indicated by measurements of colony size PMID:23467670
- FUS1 (Fus1p): null, systematic mutation set, anoxia, poor growth as indicated by measurements of colony size PMID:23467670
- GAL11: null, systematic mutation set, anoxia, poor growth as indicated by measurements of colony size PMID:23467670
- GAL3: null, systematic mutation set, anoxia, poor growth as indicated by measurements of colony size PMID:23467670
- GAP1: null, systematic mutation set, anoxia, poor growth as indicated by measurements of colony size PMID:23467670
- GAT4: null, systematic mutation set, anoxia, poor growth as indicated by measurements of colony size PMID:23467670
- GGA2: null, systematic mutation set, anoxia, poor growth as indicated by measurements of colony size PMID:23467670
- GPD2: null, systematic mutation set, anoxia, poor growth as indicated by measurements of colony size PMID:23467670
- GPH1: null, systematic mutation set, anoxia, poor growth as indicated by measurements of colony size PMID:23467670
- GUP1: null, systematic mutation set, anaerobic growth on media supplemented with either ergosterol or cholesterol is reduced PMID:16251356; null, systematic mutation set, anoxia, poor growth as indicated by measurements of colony size PMID:23467670
- HAP1: null, systematic mutation set, anoxia, poor growth as indicated by measurements of colony size PMID:23467670
- HAP3: null, systematic mutation set, anoxia, poor growth as indicated by measurements of colony size PMID:23467670
- HAP4: null, systematic mutation set, anoxia, poor growth as indicated by measurements of colony size PMID:23467670
- HAP5: null, systematic mutation set, anoxia, poor growth as indicated by measurements of colony size PMID:23467670
- HHY1: null, systematic mutation set, anoxia, poor growth as indicated by measurements of colony size PMID:23467670
- HOC1 (alpha-1,6-mannosyltransferase): null, systematic mutation set, anoxia, poor growth as indicated by measurements of colony size PMID:23467670
- HOM6: null, systematic mutation set, anaerobic growth on media supplemented with either ergosterol or cholesterol is reduced PMID:16251356; null, systematic mutation set, anoxia, poor growth as indicated by measurements of colony size PMID:23467670
- HPF1: null, systematic mutation set, anoxia, poor growth as indicated by measurements of colony size PMID:23467670
- HUT1: null, systematic mutation set, anoxia, poor growth as indicated by measurements of colony size PMID:23467670
- IAH1 (isoamyl acetate-hydrolyzing esterase): null, systematic mutation set, anoxia, poor growth as indicated by measurements of colony size PMID:23467670
- IDP3: null, systematic mutation set, anoxia, poor growth as indicated by measurements of colony size PMID:23467670
- IES6: null, systematic mutation set, anoxia, poor growth as indicated by measurements of colony size PMID:23467670
- IGO1: null, systematic mutation set, anoxia, poor growth as indicated by measurements of colony size PMID:23467670
- IMA5: null, systematic mutation set, anoxia, poor growth as indicated by measurements of colony size PMID:23467670
- IMO32: null, systematic mutation set, anoxia, poor growth as indicated by measurements of colony size PMID:23467670
- INA1: null, systematic mutation set, anoxia, poor growth as indicated by measurements of colony size PMID:23467670
- INP53: null, systematic mutation set, anoxia, poor growth as indicated by measurements of colony size PMID:23467670
- IVY1: null, systematic mutation set, anoxia, poor growth as indicated by measurements of colony size PMID:23467670
- JLP1 (sulfonate dioxygenase): null, systematic mutation set, anoxia, poor growth as indicated by measurements of colony size PMID:23467670
- KAR5: null, systematic mutation set, anoxia, poor growth as indicated by measurements of colony size PMID:23467670
- KGD2: null, systematic mutation set, anoxia, poor growth as indicated by measurements of colony size PMID:23467670
- KHA1: null, systematic mutation set, anoxia, poor growth as indicated by measurements of colony size PMID:23467670
- KSP1: null, systematic mutation set, anoxia, poor growth as indicated by measurements of colony size PMID:23467670
- KTR2: null, systematic mutation set, anoxia, poor growth as indicated by measurements of colony size PMID:23467670
- KTR3: null, systematic mutation set, anoxia, poor growth as indicated by measurements of colony size PMID:23467670
- LAF1: null, systematic mutation set, anoxia, poor growth as indicated by measurements of colony size PMID:23467670
- LAM6: null, systematic mutation set, anoxia, poor growth as indicated by measurements of colony size PMID:23467670
- LEU9: null, systematic mutation set, anoxia, poor growth as indicated by measurements of colony size PMID:23467670
- LIP2: null, systematic mutation set, anoxia, poor growth as indicated by measurements of colony size PMID:23467670
- LSM12: null, systematic mutation set, anoxia, poor growth as indicated by measurements of colony size PMID:23467670
- LUG1: null, systematic mutation set, anoxia, poor growth as indicated by measurements of colony size PMID:23467670
- LYS1: null, systematic mutation set, anoxia, poor growth as indicated by measurements of colony size PMID:23467670
- MAC1: null, systematic mutation set, anoxia, poor growth as indicated by measurements of colony size PMID:23467670
- MAK3: null, systematic mutation set, anoxia, poor growth as indicated by measurements of colony size PMID:23467670
- MCH4: null, systematic mutation set, anoxia, poor growth as indicated by measurements of colony size PMID:23467670
- MCK1: null, systematic mutation set, anoxia, poor growth as indicated by measurements of colony size PMID:23467670
- MEI5: null, systematic mutation set, anoxia, poor growth as indicated by measurements of colony size PMID:23467670
- MEP3: null, systematic mutation set, anoxia, poor growth as indicated by measurements of colony size PMID:23467670
- MET32: null, systematic mutation set, anoxia, poor growth as indicated by measurements of colony size PMID:23467670
- MGA1: null, systematic mutation set, anoxia, poor growth as indicated by measurements of colony size PMID:23467670
- MGA2: null, systematic mutation set, anoxia, poor growth as indicated by measurements of colony size PMID:23467670
- MGM101 (Mgm101p): null, systematic mutation set, anaerobic growth on media supplemented with either ergosterol or cholesterol is reduced PMID:16251356
- MIG1: null, systematic mutation set, anoxia, poor growth as indicated by measurements of colony size PMID:23467670
- MIP6: null, systematic mutation set, anoxia, poor growth as indicated by measurements of colony size PMID:23467670
- MIX17: null, systematic mutation set, anoxia, poor growth as indicated by measurements of colony size PMID:23467670
- MKT1: null, systematic mutation set, anoxia, poor growth as indicated by measurements of colony size PMID:23467670
- MLC2: null, systematic mutation set, anoxia, poor growth as indicated by measurements of colony size PMID:23467670
- MLH1: null, systematic mutation set, anoxia, poor growth as indicated by measurements of colony size PMID:23467670
- MNN10: null, systematic mutation set, anoxia, poor growth as indicated by measurements of colony size PMID:23467670
- MNS1 (mannosyl-oligosaccharide 1,2-alpha-mannosidase): null, systematic mutation set, anoxia, poor growth as indicated by measurements of colony size PMID:23467670
- MOT3: null, systematic mutation set, anoxia, poor growth as indicated by measurements of colony size PMID:23467670
- MRP35: null, systematic mutation set, anoxia, poor growth as indicated by measurements of colony size PMID:23467670
- MRPS17: null, systematic mutation set, anoxia, poor growth as indicated by measurements of colony size PMID:23467670
- MSL1: null, systematic mutation set, anoxia, poor growth as indicated by measurements of colony size PMID:23467670
- MSN5: null, systematic mutation set, anoxia, poor growth as indicated by measurements of colony size PMID:23467670
- MTD1: null, systematic mutation set, anoxia, poor growth as indicated by measurements of colony size PMID:23467670
- NAP1: null, systematic mutation set, anoxia, poor growth as indicated by measurements of colony size PMID:23467670
- NBA1: null, systematic mutation set, anoxia, poor growth as indicated by measurements of colony size PMID:23467670
- NCW2 (Ncw2p): null, systematic mutation set, anoxia, poor growth as indicated by measurements of colony size PMID:23467670
- NDE1 (NADH-ubiquinone reductase (H(+)-translocating) NDE1): null, systematic mutation set, anoxia, poor growth as indicated by measurements of colony size PMID:23467670
- NIT1: null, systematic mutation set, anoxia, poor growth as indicated by measurements of colony size PMID:23467670
- NNR2: null, systematic mutation set, anoxia, poor growth as indicated by measurements of colony size PMID:23467670
- NPL3: null, systematic mutation set, anoxia, poor growth as indicated by measurements of colony size PMID:23467670
- NPT1: null, systematic mutation set, anaerobic growth on media supplemented with either ergosterol or cholesterol is reduced PMID:16251356
- NTO1: null, systematic mutation set, anoxia, poor growth as indicated by measurements of colony size PMID:23467670
- NUP84: null, systematic mutation set, anaerobic growth on media supplemented with either ergosterol or cholesterol is reduced PMID:16251356
- OAF3: null, systematic mutation set, anoxia, poor growth as indicated by measurements of colony size PMID:23467670
- OCA2: null, systematic mutation set, anoxia, poor growth as indicated by measurements of colony size PMID:23467670
- OPI3: null, systematic mutation set, anoxia, poor growth as indicated by measurements of colony size PMID:23467670
- OSM1: null, systematic mutation set, anoxia, poor growth as indicated by measurements of colony size PMID:23467670
- OYE2: null, systematic mutation set, anoxia, poor growth as indicated by measurements of colony size PMID:23467670
- PAA1: null, systematic mutation set, anoxia, poor growth as indicated by measurements of colony size PMID:23467670
- PAU20: null, systematic mutation set, anoxia, poor growth as indicated by measurements of colony size PMID:23467670
- PAU7: null, systematic mutation set, anoxia, poor growth as indicated by measurements of colony size PMID:23467670
